Organism: Mus musculus
Source: MSigDB 2026.2.Mm, Mammalian Phenotype Ontology

Members (219):
Mark2, Klb, Crbn, Apoe, Mkks, Tgfb1, Ankrd26, Osmr, Neil1, Cbl, Ccl2, Gng3, Pcsk1, Sqstm1, Nos2, Steap4, Prkar2b, Prep, Dsg3, Akt1, Ppp1r3c, Zbtb20, Nmur2, Pmch, Agrp,
Scn4a, Kdm3a, Lpin1, Ncoa3, Alkbh7, Fbn1, Kbtbd2, Hrh3, Pnpla7, Esr1, Il11, Chrm3, Arv1, Ncor2, Sat1, Cacna1c, Gatm, Camkk2, Cyp19a1, Tnks, Rapgef3, Ceacam2, Bscl2, Selenov, Fabp5,
C3, Arrdc3, Cd36, Mfn2, Lipe, Atm, Ffar4, Bbs10, Fto, Mapk8ip1, Khdrbs1, Ntrk2, Agpat2, Mrap2, Qrfp, Rln3, Ccdc80, Ffar3, Plaat3, Creb3, Prlr, Wfs1, Pparg, Angptl6, Cnr1,
Hdc, Dgat1, Cavin1, Gpr26, Gt(ROSA)26Sor, Adra1b, Fabp2, Actb, Zeb1, Sstr5, Slc27a5, Akt2, Pnpla2, Nmu, Tlr2, Clic5, Hrh1, Dmbx1, Ghr, Cideb, Sim1, Mstn, Cidec, Ctf1, Cpe,
Lep, Alox5, Ncoa1, Ptcd1, Csf2, Sertad2, Brs3, Otp, Pla2g1b, Gnas, Ikbke, Lmna, Pik3c2a, Pomc, Plekhn1, Cdkal1, Crebbp, Gcgr, Pyy, Rps6ka3, a, Inpp5k, Crtc3, Khk, Cebpa,
Inppl1, Lgals12, Cers6, Or4m1, Mir22, Mapk8, Acss1, Pnrc2, Apoc3, Slurp1, Dok1, Lnpep, Cav1, Bbs12, Tlr4, Ankrd11, Irs2, Lif, Nos3, Thra, Socs3, Bbs4, Npy1r, Tnf, Prlh,
Mpzl3, Alms1, Bbs1, Selenom, Nucks1, Apmap, Rai1, Crh, Bcat2, C1qtnf9, Plaat1, Snap25, Retnla, Brd2, Drd3, Itprid2, Adcy3, Oma1, Ptgs2, Bbs2, Ccdc92, Ptpn1, Wdtc1, Prkab1, Adipor1,
Prox1, Npffr2, Hint2, Clock, Ubb, Npbwr1, Ins2, Ptpn11, Prdx5, Mchr1, Agtr2, Plscr3, Adig, Akr1b7, Plin1, Prkaa2, Eif4ebp1, Elovl6, Agpat1, Npy5r, Foxa3, Hap1, Cebpb, Cacna1b, Helz2,
Ccdc3, Gpr45, Pde10a, Acacb, Mc4r, Prlhr, Il1r1, Fgf21, Or12d17, Gpr61, Htr2c, Serpina12, Sik3, Mc3r, Plin2, Pik3ca, Lztfl1, Gucy2c, Lepr

Set: MP_ABNORMAL_CIRCULATING_LEPTIN_LEVEL
anomaly in the blood concentration of the peptide hormone secreted by white adipocytes and believed to regulate food intake and energy balance
Exact source: MP:0005667
